# cataract 45

Organism: Homo sapiens
Source: Alliance of Genome Resources disease annotations
Evidence codes: IAGP association of genotype and phenotype

A cataract that has material basis in homozygous mutation in the SIPA1L3 gene on chromosome 19q13.

Associated genes (1):
- SIPA1L3 (signal induced proliferation associated 1 like 3): implicated, IAGP

Identifier: DOID:0110262
Synonyms: CTRCT45
Parent terms: is a autosomal recessive disease; is a cataract
